# embryonal rhabdomyosarcoma

Organism: Homo sapiens
Source: Rat Genome Database disease ontology annotations
Evidence codes: EXP inferred from experiment; IAGP association of genotype and phenotype

A rhabdomyosarcoma wherein the mesenchymally-derived malignant cells resemble the primitive developing skeletal muscle of the embryo; it occurs most often in the head and neck area or in the genital or urinary organs.

Genes annotated directly (26):
- CDKN2A (cyclin dependent kinase inhibitor 2A): IAGP from ClinVar PMID:10491434; IAGP from ClinVar PMID:21412928
- SETD2 (SET domain containing 2, histone lysine methyltransferase): EXP from CTD PMID:29376028
- MYOD1 (myogenic differentiation 1): EXP from CTD PMID:24793135
- DMD (dystrophin): EXP from CTD PMID:24793134
- FGFR1 (fibroblast growth factor receptor 1): IAGP from ClinVar PMID:24436047
- BUB1B (BUB1 mitotic checkpoint serine/threonine kinase B): EXP from CTD PMID:15475955
- YAP1 (Yes1 associated transcriptional regulator): EXP from CTD PMID:31494105
- NOTCH1 (notch receptor 1): IAGP from ClinVar PMID:27993330
- PTCH1 (patched 1): IAGP from ClinVar PMID:12170781
- ACVR1 (activin A receptor type 1): IAGP from ClinVar PMID:10834937
- PTPN11 (protein tyrosine phosphatase non-receptor type 11): IAGP from ClinVar PMID:11992261; IAGP from ClinVar PMID:12161469; IAGP from ClinVar PMID:15834506; 2 more
- MAP2K1 (mitogen-activated protein kinase kinase 1): IAGP from ClinVar PMID:19681119
- RRAS2 (RAS related 2): IAGP from ClinVar PMID:25741868
- FBXW7 (F-box and WD repeat domain containing 7): IAGP from ClinVar PMID:17646408; IAGP from ClinVar PMID:24436047; IAGP from ClinVar PMID:27993330
- NF1 (neurofibromin 1): IAGP from ClinVar PMID:10712197; IAGP from ClinVar PMID:10980545; IAGP from ClinVar PMID:12787671; 2 more
- FGFR4 (fibroblast growth factor receptor 4): IAGP from ClinVar PMID:17803937; IAGP from ClinVar PMID:19809159; IAGP from ClinVar PMID:24436047; 1 more
- DICER1 (dicer 1, ribonuclease III): IAGP from ClinVar PMID:17920623; IAGP from ClinVar PMID:17923214; IAGP from ClinVar PMID:19061226; 2 more
- BCOR (BCL6 corepressor): EXP from CTD PMID:29376028; IAGP from ClinVar PMID:24436047
- ARID1A (AT-rich interaction domain 1A): EXP from CTD PMID:29376028; IAGP from ClinVar PMID:24436047
- EP300 (EP300 lysine acetyltransferase): IAGP from ClinVar PMID:27993330
- TP53 (tumor protein p53): IAGP from ClinVar PMID:10411893; IAGP from ClinVar PMID:10871862; IAGP from ClinVar PMID:11920959; 2 more
- BRAF (B-Raf proto-oncogene, serine/threonine kinase): IAGP from ClinVar PMID:17551924
- CTNNB1 (catenin beta 1): IAGP from ClinVar PMID:10597266; IAGP from ClinVar PMID:11943721; IAGP from ClinVar PMID:15133491; 2 more
- PIK3CA (phosphatidylinositol-4,5-bisphosphate 3-kinase catalytic subunit alpha): IAGP from ClinVar PMID:15016963; IAGP from ClinVar PMID:18829572; IAGP from ClinVar PMID:22949682; 1 more
- LRP1B (LDL receptor related protein 1B): IAGP from ClinVar PMID:24332040
- NRAS (NRAS proto-oncogene, GTPase): IAGP from ClinVar PMID:10821536; IAGP from ClinVar PMID:12727991; IAGP from ClinVar PMID:16434186; 1 more

Further genes annotated to more specific terms (1):
SLC67A1

Identifier: DOID:3246
Parent terms: is a rhabdomyosarcoma; is a embryonal carcinoma
Child terms with annotated genes: Embryonal Rhabdomyosarcoma 1 (1); Embryonal Rhabdomyosarcoma 2 (1)
